Gene list: dcp1a
Organism: Homo sapiens
Source: Harmonizome dataset GeneRIF Biological Term Annotations
Set type: biological term
Association: gene-biological term associations from literature-supported statements describing functions of genes
Measurement: association by literature curation
decapping mRNA 1A. Decapping is a key step in general and regulated mRNA decay. The protein encoded by this gene is a decapping enzyme. This protein and another decapping enzyme form a decapping complex, which interacts with the nonsense-mediated decay factor hUpf1 and may be recruited to mRNAs containing premature termination codons. This protein also participates in the TGF-beta signaling pathway. Alternative splicing of this gene results in multiple transcript variants. [provided by RefSeq, Feb 2014] (NCBI Entrez Gene Database, 55802)

Genes (7):
- PNRC2 (proline rich nuclear receptor coactivator 2)
- DCP1A (decapping mRNA 1A)
- DCP2 (decapping mRNA 2)
- UPF1 (UPF1 RNA helicase and ATPase)
- NHLRC1 (NHL repeat containing E3 ubiquitin protein ligase 1)
- ALG2 (ALG2 alpha-1,3/1,6-mannosyltransferase)
- PATL1 (PAT1 homolog 1, processing body mRNA decay factor)
